Organism: Homo sapiens
Source: Harmonizome dataset GeneSigDB Published Gene Signatures
Set type: PubMedID
Association: gene-PubMedID associations by PubMedID of publication reporting gene signature
Measurement: association by data aggregation

Genes (42):
ABCB1, ABLIM1, AKR1B1, BCHE, BHLHE40, C3, CCN3, CD163, CD74, CDKN1C, COL1A1, CR1, CREBL2, CYP11A1, DHCR24, DLC1, EGR1, ELL2, FBN2, FGA, FOS, GEM, HBG2, HLA-DPB1, HOXA5,
HSD3B1, JUN, KIF2A, LUM, MAGEA2, MGP, NFIC, NPR3, NR4A1, POSTN, RGS1, RGS2, RIMS2, TAGLN, TOB1, TSPAN5, ZNF331

Gene list: 17234769-TableS4b
Study: PMID:17234769
Link: http://genesigdb.org/genesigdb/signaturedetail.jsp?signatureId=17234769-TableS4b
